protein/peptide distribution: abnormal (1-NA-PP1)
Saccharomyces cerevisiae S288C, Saccharomyces Genome Database phenotype annotations

Parent terms: is a protein/peptide distribution: abnormal

Genes whose perturbation gives this phenotype (1):
- CBK1 (serine/threonine protein kinase CBK1): reduction of function, classical genetics, upon inhibition of Cbk1p, Ace2p localizes to the cytoplasm of daughter cells rather than being retai PMID:20573982
